GO term: positive regulation of transport
Species: Bos taurus
Database: Gene Ontology annotations
Description: Any process that activates or increases the frequency, rate or extent of the directed movement of substances (such as macromolecules, small molecules, ions) into, out of or within a cell, or between cells, by means of some agent such as a transporter or pore.
Identifier: GO:0051050
Synonyms: up regulation of transport; up-regulation of transport; upregulation of transport
Parent terms: is a positive regulation of biological process; is a regulation of transport
Regulates: positively regulates transport
Child terms with annotated genes: positive regulation of vesicle fusion (9); positive regulation of nucleobase-containing compound transport (4); positive regulation of lipid transport (30); positive regulation of intracellular transport (71); positive regulation of transporter activity (9); positive regulation of organic acid transport (7); positive regulation of transmembrane transport (64); positive regulation of monoatomic ion transport (57); positive regulation of endocytosis (68); positive regulation of secretion (118); positive regulation of protein transport (103); positive regulation of neurotransmitter transport (4); positive regulation of amine transport (4); positive regulation of transport across blood-brain barrier (1); positive regulation of mitochondrial outer membrane permeabilization involved in apoptotic signaling pathway (2); positive regulation of synaptic vesicle transport (1); positive regulation of synaptic vesicle recycling (2); positive regulation of intralumenal vesicle formation (2); positive regulation of synaptic vesicle clustering (1); positive regulation of oligopeptide transport (1); positive regulation of renal water transport (1)
Aspect: biological process
Further genes annotated only to more specific terms: 347
Evidence codes: IEA electronic annotation

Genes annotated directly: involved in, IEA (10):
GPER1, CACNA1D, IRS2, KCNN4, HIP1R, LRP1, GH1, RUFY4, SYT7, APPL1
